Med1 (mediator complex subunit 1)
Rattus norvegicus, ChIP-Atlas target genes

Method: ChIP-seq peaks within 1 kb of the transcription start site, averaged over public experiments; at most 1,000 genes are listed

Genes ranked by mean peak score (1000):
Aldh18a1, Gpr137, Bad, Ddx17, Cbx3, Slc39a10, Dagla, Epc2, Nudt3, Eif4g2, C1qa, Tti2, Rdm1, Septin7, Ins2, Prlr, Stard7, Eapp, Ins1, Nr1d2, Hsp90b1, Poldip3, Odad4, Snd1, Ciart,
Mmachc, Ccdc163, Wdtc1, Hspa5, Xpo7, Timm21, Iapp, Gabarap, Slc30a8, Capn15, Gtf3c6, Serp1, Eif2a, Hmgcr, Canx, Slc68a1, Clpb, Srebf2, Angptl8, Ssr3, Pprc1, Hmgcs1, Smim23, Xbp1, Bend7,
Txnip, Slc2a4, Deaf1, Prcc, Lrrc73, H4c14, Adnp, Edem2, Ppp1r3c, Sec61b, Alg2, Sec24c, Cinp, Fdps, Tmed9, Bod1, Bhlhe40, Tmem184a, Tef, Hist1h2bq, Rpp30, Nr1d1, Ddx23, H2ac25, H2bc27,
Slc33a1, Nup50, Uqcr10, LOC499584, Nudt13, Anxa10, C1h11orf58, Nudcd1, Eny2, Casr, Ap2s1, Phf12, Txndc11, Plcxd3, Gtpbp2, Khdrbs1, Tmem248, Gsk3b, Fasn, Insig1, Zcchc8, Ffar1, Tmed7, Eif1a, Mrps33,
Krr1, Sil1, Defb20, Tubg1, Retreg3, Cyp51, Prr5, Msmo1, Birc5, Creb3l2, Crtc2, Ppp3r1, Cltc, Spcs2, Ddhd2, Phb1, Pklr, Gadd45g, Ahcyl2, Matk, Uggt1, Bcl2l11, B4galt5, Scd2, Smim5,
Lpcat3, Gpr119, Men1, Prok2, Ostc, Per2, Mbd2, Tsnaxip1, Ranbp10, Fstl4, Dpf1, Wdpcp, Mdh1, Klf11, Jund, Hsd3b7, Trib1, Chid1, Hist2h2aa3, Lamp1, Creld2, Alg12, Pdia6, Fkbp2, Atp5po,
Rpl10, Hspa13, Wbp2, Mat2a, Syt3, Tma16, Tmem143, Syngr4, Coq10b, Get4, Ndufc2, Ccnd2, Rangap1, Sqle, Gtf2h4, Kiaa0319l, Rhbdl2, Tmtc3, Cep290, H3f3b, Pdia3, Catsper2, Phkg1, St18, Fads2,
Pdhb, Banp, Tmem39a, Invs, Erp44, Klhdc8a, Atad1, Lman2, H3c15, Gapdh, Btrc, Slc35a4, Apbb3, Prss53, Tuba1a, Srp19, Dbp, Itpr1, Ganab, Josd2, Vcpip1, Tsc22d2, Kcnj13, Ubqln4, Lamtor2,
P4hb, Rpn2, Grcc10, Bkgd, Manf, M6pr, Zfat, Fam185a, Ccdc146, Zfyve27, Uso1, Cst6, Pan2, Ttc39d, Srsf7, Kbtbd7, Pdcd5l1, Limk1, Prune1, Tex10, Acp2, Srebf1, Klf10, Tob2, Usp5,
Cdca3, Mbp, Vps37c, Aldoa, Itga10, Irf3, Stk40, RT1-S2, Zfp428, Rgs21, Tmed2, Mctp1, Rab29, Ndufv3, Fbxw11, Cwc25, Sec63, Hist3h2ba, LOC498705, Aplf, Ube2q1, Cdk20, Zfp292, Tmem129, Tacc3,
Tmem160, Mks1, Mrpl24, Ehd1, Smim14, Ubb, Klf6, 6430548M08Rikl, Ctdp1, Tmem215, Ddx42, Ccdc47, Herpud1, Acly, Zmynd15, Cxcl16, Htra2, Aup1, Clvs1, Vdac1, Plpp6, Srgap2, Ap5z1, Syvn1, Gnaq,
G0s2, Rps19bp1, Dctn4, Tssc4, Rasgrp2, Pgam1, Crebl2, Erlec1, Asb3, Mrps25, Hnrnpa3, Trim37, Selenos, Ppp1r12b, Plekhm1, Stx5, Wnk1, Trim65, Rpl3, Dapk3, Mrps31, Nop14, Grk4, Nptn, Zfyve1,
Slc3a2, Kit, Sec11c, Synrg, Vrk1, Slbp, Polr2b, Noa1, Fdft1, Slc35b2, Dpy19l4, Ldlr, Oxnad1, Dph3, Plcb3, Spns2, Yif1b, Hipk1, Slc12a6, Eif3d, Ttc33, Tkfc, Ddb1, Coa3, Galr1,
Rpia, Mlec, Rhob, Sema4d, Faahl, Faah, Sfr1, Ubxn4, Vwce, Mitf, Pfkfb3, Cdk5, Pank4, Camkk1, Lrrc61, Dnajc22, Pax6, Ptprn2, Slc39a6, Elp2, Crybb3, Csrnp2, Ddx50, Ifrd2, Gfpt1,
Gars1, Tm6sf2, Hexim1, Pa2g4, Rmp24, Dtx2, C1h11orf98, Rtkn, Ptp4a3, Ftl1, Pcbd1, Pde4c, Nupr1, Casc3, Rab1a, Tle4, Pum3, Arrdc2, Fra10ac1, N4bp2l2, Ing3, Mcfd2, Nek2, Cuedc2, Hspa9,
Snap47, Jmjd4, Gramd2b, Ccdc90b, Pdp2, Nudt14, Stt3a, Rab3c, Thyn1, Tmem214, Ppp4r3b, Trdmt1, Epm2a, Srsf3, C5h1orf159, Map4k1, Baz1b, Timm13, Or2ak4c, Smim13, Defb29, Tfrc, Ninj1, Snapin, Tnfaip1,
Ift20, Pum1, Hes1, Tmem167b, Dcaf10, Rab33b, Smarcal1, Pdxk, Vps33a, Prpf19, Os9, Elp1, Odad1, Cspg5, Slc35b1, Tarbp2, Sec61g, Cry2, Ficd, Ifrd1, Toe1, Mutyh, Nucb2, Pfn3, Them4,
Spopfm2l2, Ggps1, Gpank1, Csnk2b, Ppib, Smpd3, Calu, Rap1gap, Trmo, Slc30a5, Mob4, Mid1ip1, Copg1, Fam222a, Ciz1, Sharpin, Maf1, Mtf2, Pdia5, Calr, Slc35g2, Cdca4, Tut1, Arg1, Gmip,
Arf1, Tlcd1, Osbp, Nek8, Tmem41b, Ciao2b, Trpm7, Atl3, Tubg2, Cry1, Rabggtb, Lhfpl4, Ntrk2, Psmb2, Btg1, Pdap1, Bhlha15, Fbxo46, Fsip1, Tufm, H2ax, Med31, Tomm40, Skp1, Mllt1,
Tmem115, Abcb8, Rpgrip1l, Fto, Atf4, Dgat1, Eid1, Dnajb9, Svip, Gabbr1, Ankrd37, Pank3, Stn1, Ccdc107, Ufm1, Aktip, Mrpl1, Elavl4, Derl1, Rragb, Msh5, Zfp354a, Dusp1, Brf2, Iah1,
Setmar, Lars1, Dgkg, Foxred2, Srsf2, Sec31a, Mfsd11, Vamp2, Tfdp1, Jph4, Hormad2, Mknk2, Bola1, Spr, Wdr37, Txlna, Idi1, Ddx41, Shc2, Rassf8, Cant1, Gpr6, Ctf1, Polr3h, Mlx,
Sf3b5, Phyh, Svil, Ddit4, Tmem43, Chchd4, Rimbp2, Gck, Fam149b1, Crtc1, Adprhl1, Aak1, Napb, Macrod1, Scrib, Pnrc1, Cpe, Atf7, Commd2, Chgb, Gipr, Xpc, Lsm3, Cbx8, Snrnp27,
Fkbp11, Gc, Ddost, Rabl2, Rab36, Ect2, Cks2, Anp32e, Vcp, Narf, Golga1, Stard4, Rps6ka4, Mthfd1l, Matr3, Nop56, Ppp1r10, Mrps18b, Ctu1, Polg, Rmdn3, Naa35, Slc29a2, Zfp36, Tkt,
Dus3l, Thrap3, Junb, Rnf187, Pou6f2, Pcm1, Dguok, Nectin3, Amdhd2, Atp5mf, Zfpl1, Cdca5, Klf2, Itfg2, Prim1, Fth1, Nme1, Ptdss1, Mterf3, Cnot6l, Nmt1, Slc27a4, Pdia4, Slf2, Nus1,
Eif1, Sema4a, Med23, Rexo2, Lrriq3, Fpgt, Slc50a1, Tatdn2, Ywhaq, Cox18, Epcam, Tdg, Mtif2, Smim22, Spg11, Iftap, Stk35, Gde1, Tubb2a, Serpini1, Pdcd10, Tex261, Sub1, Rpl10a, Cdc42ep3,
Dusp3, Wdr45b, Eif5, Dnaja1, Polr3d, Ptch1, Dus1l, Cln3, Isy1, Eif2b3, Mrps18c, Helq, Pc, Actb, Ulk2, Tmem252, Dhcr7, Mtmr10, Tmem209, Ssmem1, Rbm14, Man1b1, Uqcc6, Dhx40, Sorbs2,
Ehbp1, Fut1, Gne, Ddit3, Mrm2, Ifi30, Tial1, Ska1, Hyou1, Srxn1, Sugp1, Mau2, Cnnm2, Stx4, Kcnj11, Cog3, Neurod1, Vegfa, Calcoco1, Yipf5, Uqcrfs1, Cabyr, Cic, Lta4h, Irs2,
Zfp91, Slc25a4, Disp2, Mob1b, Tmem97, Vcl, Elf3, Chac2, Capn9, Ints5, Kpna2, Eps15l1, Cfap20, Smndc1, Coa7, Spindoc, Nolc1, Dynll1, Pfn2, Rtn3, Ccdc167, Mfsd1, Npdc1, Nedd8, Gmpr2,
Srpra, Hapstr1, Ctsf, Rexo4, Wars2, Mrpl4, Csnk1g2, Cpn1, Zng1a, Brinp2, Gpr19, Fmc1, Eif2d, Yipf2, Timm29, Zfp637, Zbtb37, Thumpd1, Fbxl20, Adam17, Acat2, Washc3, Rufy3, Chrac1, Cep78,
Arf4, Lrrc59, Cited2, Rbm4b, Gemin6, Dnaaf19, Timm10b, Rps27a, C16h19orf44, Crem, Clhc1, Calr3, Arfip2, Dnajc3, Mpv17l2, Dcph1, Wdsub1, Cdk12, Them7, Gspt1, Ndufv1, Map9, Dhx8, Hpgd, Gtf2i,
Vmp1, Ptrh2, Tmem134, Rragc, Selenok, Srd5a1, Nsun2, Rpp40, Per3, Uhrf2, Snx15, Anapc5, Trmt2a, Ranbp1, Derl3, Abi1, Ldb3, Apba1, Trmu, Esyt2, Dnm1l, Marcksl1, Slc39a13, Taf5, Sec22b,
Mrpl21, Ighmbp2, Ino80b, Kif11, Hbp1, Gtf2h2, Sf1, Mtbp, Mrpl13, Scfd1, Cdk2ap2, Smu1, Katnal1, Vdac3, Scp2, Tuba1c, Zfp148, Srrd, Rps10, Ccnc, Pabpc1, Brd3, Mcl1, Fam117a, Mtm1,
Hist1h2ah, Eef1g, Blmh, Eif2ak3, Serbp1, Nutf2, Nampt, Urm1, Pnkd, Dtwd2, Bub3, Aamp, Phlpp1, Mvk, Ldb1, Kdm3a, Pole4, Gpx3, P4ha2, Slc35a5, Rpl17, Atg3, Vezf1, Tmed3, Plekha1,
Zfp207, Sf3b1, Rack1, Rabac1, Cops4, Rpn1, Rps3, Eif3a, Zc3h6, Lsm8, Pah, Bms1, Nlrp3, Grn, Nup62, Napa, Atf5, Sfpq, Dot1l, Chchd5, Wasf1, Cdc40, Faf1, Zfp706, Ankrd40,
Mrpl34, Entpd7, Asns, Ncln, Atp6v1b2, Slc9a8, Slc26a2, Rhbdd3, Ewsr1, E4f1, Slc26a8, Mapk14, Lyrm2, Fastk, Trak2, Tbc1d19, Stradb, Sod2, Rtn4, Amd1, Slc20a1, Pla2g6, Slc19a1, Pdlim7, Letm1,
Crkl, Stag1, Pcsk2, Tex30, Prorsd1, Xpnpep3, Thumpd3, St13, Tuba1b, Sdccag8, Ppme1, C2cd3, Bag6, Secisbp2, Mt3, Lrfn4, Zfp580, Rptor, Cep112, Usp47, Slc25a28, Rdh14, Rpl15, Phf5a, Nkiras1,
Isca1, Aco2, Acyp2, Hgs, Cep97, Rps20, Usp48, Usp36, Bsg, Ccp110, Gadd45b, Tex26, Lin37, Tm4sf4, Zmym6, Dcp1a, Tmem179b, Rsrc2, Ppp1r12c, Kntc1, Plpp5, Zfp94, Hmox2, Anapc11, Alyref,
Prr13, Rnf185, Ywhah, Rps7, Rmc1, Ythdf2, Rpl37, Mrpl58, Baiap2, Gemin7, Syt7, Ttbk1, Azin2, Akap12, Dffa, Zer1, Sbno1, Naa40, Rplp0, Rpl13a, Eif3j, Kat8, Jpt1, Fancc, Uspl1,
Dusp5, Vps25, Pde7a, Mybbp1a, H1f0, P4ha1, Nelfa, Wdr77, Atp5pb, Adcy6, Sos1, Gls, Ddx10, Gosr2, Shpk, Ctns, Gtpbp8, Elob, Mrps23, Map2k7, H2ac21, Cnot4, Borcs7, Rps28, Plec,
Ndufa7, Hsf1, Cct8, Bop1, Ppp1r3b, Hapln4, Slc25a51, Lamtor1, Dhrs7b, Lysmd3, Laptm4a, Aco1, Uqcc3, Xrcc6, Pwp1, Ints4, Desi1, Psmd3, Ino80e, Hirip3, Hdac1, Phf20, Klhl7, Cdkn1b, Atpaf1
